Organism: Rattus norvegicus
Source: miEAA, GO Annotations indirect mature

microRNAs (16):
- rno-miR-1-3p
- rno-miR-128-3p
- rno-miR-132-3p
- rno-miR-133a-3p
- rno-miR-133a-5p
- rno-miR-146a-5p
- rno-miR-21-5p
- rno-miR-26a-5p
- rno-miR-290
- rno-miR-293-5p
- rno-miR-29a-3p
- rno-miR-29c-3p
- rno-miR-338-3p
- rno-miR-378a-3p
- rno-miR-378a-5p
- rno-miR-9a-5p

microRNA set: actin cytoskeleton (GO:0015629)
